Organism: Homo sapiens
Source: miEAA, miRPathDB GO Biological process mature

microRNAs (1):
hsa-miR-22-3p

microRNA set: positive regulation of non-membrane spanning protein tyrosine kinase activity
